# Cytochrome P450, conserved site

Organism: Homo sapiens
Source: Harmonizome dataset InterPro Predicted Protein Domain Annotations
Set type: protein domain
Association: protein-protein domain associations by sequence similarity to domain signatures
Measurement: association by computational motif search

Genes (52):
CYP19A1 CYP51A1 CYP4A22 CYP1A1 CYP1B1 CYP2A6 CYP7A1 CYP3A5 CYP2C19 CYP4V2 CYP11B1 CYP4A11 CYP3A7-CYP3A51P CYP1A2 CYP26B1 CYP2E1 CYP4F2 CYP27C1 CYP26A1 CYP2A7 CYP27A1 CYP11A1 CYP2C18 CYP4F12 CYP3A43
CYP46A1 CYP17A1 CYP21A2 CYP2D6 CYP2W1 CYP2U1 CYP4F11 CYP2B6 CYP26C1 CYP2F1 CYP2C8 TBXAS1 CYP2J2 CYP2S1 CYP24A1 CYP2C9 CYP4F3 CYP4B1 CYP4X1 CYP11B2 CYP3A4 CYP4F22 CYP2A13 CYP27B1 CYP2R1
CYP4F8 CYP4Z1

Link: https://www.ebi.ac.uk/interpro/entry/IPR017972
